Organism: Homo sapiens
Source: ChEA3 tissue library, upper GI
Content: genes co-expressed with the factor in samples of this tissue

Co-expressed genes (300):
RP11-568J23.1, VLDLR, RP3-384D21.2, GAL3ST3, AC005014.5, CKS1BP7, EEF1GP7, RP11-692M12.5, RP11-304F15.5, CTD-3141N22.1, RP11-63K6.4, RP11-392O18.2, RP11-342F17.1, RP1-161C16.1, AC092638.1, RP11-227H15.7, RPSAP44, RP11-178L8.4, RPL30P2, SV2B, AC092641.2, RP11-317B17.3, PHF21B, TBC1D20, GRID2IP,
IL1RAP, ITGAD, PMCH, AC108463.2, RP11-231N9.1, SIAH1, SLC25A20, XKR7, GMPSP1, RP11-715J22.1, CNTROB, HMGB1P31, TRMT44, CTRL, CHRNA5, HPCAL4, PANO1, RPS26P6, SUGT1P2, TPT1P4, SLC25A38, TLX3, SLC49A3, CCT8P1, RPS15AP5,
MAGI2, BRDT, DHRSX, TRAPPC14, COX11, RPL21P107, RP11-333E13.2, MRPL53P1, RP11-220D10.1, HDAC9, RP11-1094M14.1, RP11-214O14.1, RP11-731J8.1, GS1-184P14.2, RP11-5P22.1, MTRES1, ZNF697, RPL7P26, SH2D3C, SCX, SPDYE19P, CLIC6, DIXDC1, RPL10L, RP3-375P9.2,
HABP4, IL17RB, SPATA9, RP11-393I2.2, RPL5P34, MMAA, RAF1, RYBP, OLA1P2, SGCG, TRIR, RPSAP54, OR8B7P, CTC-484M2.1, KANK4, NCF4, NFKBIL1, RPS26P13, RPL6P7, SGK2, RP1-159A19.3, CALM1P1, RPSAP69, CTD-2331H12.8, AMIGO1,
PRELID3A, LRRC9, TTI1, TIMM10B, DNAJB1P1, RPSAP70, RP11-805L22.2, MTCO2P2, RPS11P5, FPR2, N4BP2L1, PLN, C19orf38, PEX10, GMIP, RLIMP1, KIAA0408, GSTA4, AMER3, NUDT17, RP1-102E24.1, RP11-166B14.1, RP11-844P9.2, C2orf76, MTHFD2L,
PKD2, RP11-350O14.18, MLYCD, PACSIN1, ZNF683, RAB2A, SDK2, RP11-457M11.6, TRIM62, P2RX3, PIGA, EZH1, BIN1, TMEM179B, MTND1P32, CA11, COBL, MTIF3, RP11-259P15.1, THNSL1, OGDHL, PET117, FZD1, NDUFAF1, FBP1,
BTBD8, OBSCN-AS1, ARAP3, DLX2, PAX3, SLC18B1, WASH4P, REEP6, RP11-460G11.2, NFRKB, CDH6, KTI12, YIF1A, RPL21P120, RP1-101G11.2, RPL35A, ADGRA3, BMS1P13, RP1-303A1.1, RP4-764D2.1, RPL13AP23, RP11-345J4.3, CCL15, ADAMTS7P4, ADAT3,
RPS7P1, RP1-27O5.3, RPL29P19, ANKRD50, GYG2, ARHGAP4, NEIL2, TPRKB, RPL7P25, TEX10, PDCD2L, POLR2J, PCNP, EEF1DP1, KMT2E, MTMR1, ZNF568, LIPT2, ASXL3, RP11-266K4.1, RPS24P8, RPSAP5, AC130464.1, LEPROTL1, PCMTD1,
ABCG1, ZNF182, CELF3, C2orf80, CCNC, MAIP1, BMERB1, AC016712.2, ZCCHC4, TCP11L1, PABIR1, RP11-362F19.2, BSDC1, LUC7L3, GPR132, MEN1, ACVR2B, DNAAF19, RNF214, RBM43, GMCL1P2, AKAP6, PMP22, RPL32P31, CLEC11A,
ZNF528, WDR46, PRR16, RP11-21G15.1, RPL35AP15, RHBDD3, SHCBP1L, SH3GLB1, C1orf56, COA6, TOX2, RP11-415K20.1, SPATA7, GDF11, MPPED2, TMEM178B, ZNF496, BOLA2, RP11-564A8.4, TMEM158, RAB1A, TDRKH, ANKRD6, RPS11P7, TSN,
LGSN, MORN4, SNRPC, AC004980.7, PPID, HTR1DP1, POLR1B, MMACHC, RP4-641G12.3, BTRC, STIMATE-MUSTN1, DPYSL2, LARS2, RPS15AP12, ZG16B, KBTBD7, RPS25, RPL31P35, PKNOX2, MRPL53, YIPF3, XKR6, RP11-467L13.5, LHX2, DBT,
INTS6L, LRRC4C, HIVEP1, AL645728.1, CLK4, RPL5, SLC39A6, GTF2E1, PTBP2, SMG8, GMEB1, CRAMP1, USPL1, KMT5C, RP11-163G10.2, TRMT10B, LSS, POLR2K, ZNF75D, MRPL18, GFM1, PTPRG, NDUFS2, RPL13AP3, RBM39

Transcription factor: MYNN (myoneurin)
